Transcription factor: LMO3 (LIM domain only 3)
Species: Homo sapiens
Database: TFLink, small- and large-scale evidence

Targets (3):
GATD3B HES1 ASCL1
